Disease: spinocerebellar ataxia 27A
Species: Rattus norvegicus
Database: Alliance of Genome Resources disease annotations
Description: An autosomal dominant cerebellar ataxia that is characterized by general cerebellar dysfunction manifest as gait disturbances, ataxia, tremor, dysarthria, and gaze-evoked nystagmus and has material basis in heterozygous mutation in the FGF14 gene on chromosome 13q33. Some patients have heterozygous deletions of chromosome 13q33 affecting the FGF14 and ITGBL1 genes, which may thus be considered a contiguous gene deletion syndrome.
Identifier: DOID:0050976
Synonyms: autosomal dominant cerebellar ataxia, FGF14-related; congenital nystagmus 4; congenital nystagmus 4, autosomal dominant; NYS4; SCA27A; spinocerebellar ataxia type 27
Parent terms: is a autosomal dominant cerebellar ataxia; is a congenital nystagmus
Evidence codes: IEA electronic annotation

Associated genes (1):
- Fgf14 (fibroblast growth factor 14): implicated via orthology, IEA based on FGF14 (Hsa), Fgf14 (Mmu)
